# pituitary-dependent Cushing's disease

Organism: Rattus norvegicus
Source: Alliance of Genome Resources disease annotations
Evidence codes: IEA electronic annotation

A disease of the PITUITARY GLAND characterized by the excess amount of ADRENOCORTICOTROPIC HORMONE secreted. This leads to hypersecretion of cortisol (HYDROCORTISONE) by the ADRENAL GLANDS resulting in CUSHING SYNDROME.

Associated genes (1):
- Scg5 (secretogranin V): implicated via orthology, IEA based on Scg5 (Mmu)

Identifier: DOID:3946
Synonyms: Cushing disease; inappropriate ACTH secretion syndrome; Inappropriate Adrenocorticotropic Hormone Secretion; overproduction of ACTH; Pituitary ACTH Hypersecretion; Pituitary Cushing Disease
Parent terms: is a hyperpituitarism
